# L-aspartate transmembrane transporter activity

Organism: Caenorhabditis elegans
Source: Gene Ontology annotations
Aspect: molecular function
Evidence codes: IBA biological aspect of ancestor

Enables the transfer of L-aspartate from one side of a membrane to the other. L-aspartate is the anion derived from aspartic acid.

Genes annotated directly (3):
- K02F3.2 (putative calcium-binding mitochondrial carrier K02F3.2): enables, IBA
- slc-25A18.1 (Mitochondrial glutamate carrier 1): enables, IBA
- slc-25A18.2 (SLC (SoLute Carrier) homolog): enables, IBA

Identifier: GO:0015183
Parent terms: is a acidic amino acid transmembrane transporter activity; is a L-amino acid transmembrane transporter activity; is a C4-dicarboxylate transmembrane transporter activity
